GO term: mannosyl-inositol phosphorylceramide biosynthetic process
Species: Saccharomyces cerevisiae S288C
Database: Gene Ontology annotations
Description: The chemical reactions and pathways resulting in the formation of mannosyl-inositol phosphorylceramide, any lipid with a phosphodiester bridge between an inositol residue and the ceramide group which contains a phosphoryl (-P(O)=) groups and a mannose derivative.
Identifier: GO:0051999
Synonyms: mannose inositol phosphoceramide biosynthetic process; mannose-inositol-P-ceramide (MIPC) biosynthetic process; mannosyl-inositol phosphorylceramide anabolism; mannosyl-inositol phosphorylceramide biosynthesis; mannosyl-inositol phosphorylceramide formation; mannosyl-inositol phosphorylceramide synthesis
Parent terms: is a mannosyl-inositol phosphorylceramide metabolic process; is a glycosphingolipid biosynthetic process; is a phospholipid biosynthetic process
Aspect: biological process
Evidence codes: IBA biological aspect of ancestor

Genes annotated directly (2):
- CSH1 (mannosylinositol phosphorylceramide synthase catalytic subunit CSH1): involved in, IBA
- SUR1 (mannosylinositol phosphorylceramide synthase catalytic subunit SUR1): involved in, IBA
